virion binding (GO:0046790)
Homo sapiens, miEAA, GO Annotations indirect mature

microRNAs (170):
hsa-miR-1-3p, hsa-miR-106a-5p, hsa-miR-106b-5p, hsa-miR-1184, hsa-miR-1185-5p, hsa-miR-1200, hsa-miR-1226-3p, hsa-miR-1249-5p, hsa-miR-1252-3p, hsa-miR-1252-5p, hsa-miR-1307-3p, hsa-miR-130b-3p, hsa-miR-132-3p, hsa-miR-133a-3p, hsa-miR-141-3p, hsa-miR-1468-3p, hsa-miR-149-5p, hsa-miR-155-5p, hsa-miR-17-3p, hsa-miR-17-5p, hsa-miR-181a-5p, hsa-miR-181b-5p, hsa-miR-181c-5p, hsa-miR-181d-5p, hsa-miR-1827,
hsa-miR-183-5p, hsa-miR-186-3p, hsa-miR-18a-3p, hsa-miR-18a-5p, hsa-miR-1914-3p, hsa-miR-197-3p, hsa-miR-1976, hsa-miR-206, hsa-miR-20a-5p, hsa-miR-20b-5p, hsa-miR-21-5p, hsa-miR-2114-3p, hsa-miR-218-5p, hsa-miR-222-3p, hsa-miR-224-5p, hsa-miR-2467-5p, hsa-miR-26a-5p, hsa-miR-27a-3p, hsa-miR-296-3p, hsa-miR-302b-5p, hsa-miR-302d-5p, hsa-miR-30c-1-3p, hsa-miR-31-3p, hsa-miR-3148, hsa-miR-3188,
hsa-miR-3200-3p, hsa-miR-320a-3p, hsa-miR-320b, hsa-miR-323a-5p, hsa-miR-324-5p, hsa-miR-331-3p, hsa-miR-33a-5p, hsa-miR-342-5p, hsa-miR-34b-3p, hsa-miR-3614-5p, hsa-miR-363-5p, hsa-miR-3662, hsa-miR-3667-5p, hsa-miR-3670, hsa-miR-3679-5p, hsa-miR-3907, hsa-miR-3929, hsa-miR-3975, hsa-miR-423-5p, hsa-miR-4252, hsa-miR-4299, hsa-miR-4316, hsa-miR-4324, hsa-miR-4418, hsa-miR-4456,
hsa-miR-4471, hsa-miR-4478, hsa-miR-451b, hsa-miR-455-3p, hsa-miR-4636, hsa-miR-4649-3p, hsa-miR-4651, hsa-miR-4662a-3p, hsa-miR-4664-5p, hsa-miR-4668-5p, hsa-miR-4676-5p, hsa-miR-4696, hsa-miR-4698, hsa-miR-4722-5p, hsa-miR-4768-3p, hsa-miR-4793-3p, hsa-miR-4797-5p, hsa-miR-4802-3p, hsa-miR-485-5p, hsa-miR-495-5p, hsa-miR-508-5p, hsa-miR-509-3-5p, hsa-miR-509-5p, hsa-miR-5194, hsa-miR-519a-3p,
hsa-miR-519b-3p, hsa-miR-519c-3p, hsa-miR-519d-3p, hsa-miR-526b-3p, hsa-miR-544b, hsa-miR-548ac, hsa-miR-548aj-5p, hsa-miR-548at-3p, hsa-miR-548aw, hsa-miR-548ay-3p, hsa-miR-548bb-3p, hsa-miR-548d-3p, hsa-miR-548e-5p, hsa-miR-548f-5p, hsa-miR-548g-5p, hsa-miR-548h-3p, hsa-miR-548q, hsa-miR-548v, hsa-miR-548x-5p, hsa-miR-548z, hsa-miR-556-5p, hsa-miR-570-3p, hsa-miR-575, hsa-miR-596, hsa-miR-6068,
hsa-miR-608, hsa-miR-610, hsa-miR-615-3p, hsa-miR-6500-3p, hsa-miR-6501-3p, hsa-miR-651-3p, hsa-miR-6512-3p, hsa-miR-6515-5p, hsa-miR-665, hsa-miR-6720-5p, hsa-miR-6737-5p, hsa-miR-6738-5p, hsa-miR-6745, hsa-miR-6747-5p, hsa-miR-6750-5p, hsa-miR-6782-5p, hsa-miR-6783-5p, hsa-miR-6797-5p, hsa-miR-6808-5p, hsa-miR-6812-5p, hsa-miR-6819-5p, hsa-miR-6822-5p, hsa-miR-6823-3p, hsa-miR-6830-5p, hsa-miR-6845-3p,
hsa-miR-6847-5p, hsa-miR-6849-3p, hsa-miR-6880-5p, hsa-miR-6884-5p, hsa-miR-6890-5p, hsa-miR-6893-5p, hsa-miR-7156-3p, hsa-miR-7160-5p, hsa-miR-760, hsa-miR-766-3p, hsa-miR-769-3p, hsa-miR-7703, hsa-miR-7847-3p, hsa-miR-7978, hsa-miR-8059, hsa-miR-876-3p, hsa-miR-9-5p, hsa-miR-93-5p, hsa-miR-934, hsa-miR-940
